Organism: Candida tropicalis MYA-3404
Source: Gene Ontology annotations
Aspect: molecular function
Evidence codes: IEA electronic annotation

Genes annotated directly (1):
- DFR1: enables, IEA

GO term: dihydrofolate reductase activity
Catalysis of the reaction: 5,6,7,8-tetrahydrofolate + NADP+ = 7,8-dihydrofolate + NADPH + H+.
Identifier: GO:0004146
Synonyms: dihydrofolate reduction
Parent terms: is a oxidoreductase activity, acting on the CH-NH group of donors, NAD or NADP as acceptor
